Relations of Homo sapiens AKR1C4 in curated interaction databases, through Pathway Commons

AKR1C4 interacts with AKR1C2 (IntAct/BioGRID) [PMID 26186194, 28514442, 33961781]; AKR1C3 (IntAct/BioGRID) [PMID 26186194, 28514442, 33961781]; BAG3 (BioGRID) [PMID 23824909]; EZH2 (BioGRID) [PMID 36517590]; FBXL13 (BioGRID) [PMID 29348145]; HNF1A (BIND) [PMID 14988562]; HNF4A (BIND) [PMID 14988562]; ONECUT1 (BIND) [PMID 14988562]; PLXDC2 (IntAct/BioGRID) [PMID 26186194, 28514442, 33961781].